Organism: Mus musculus
Source: Mouse Genome Informatics, Mammalian Phenotype annotations of single-gene genotypes

Genes whose perturbation gives this phenotype (2):
- Fgfr3 (fibroblast growth factor receptor 3): Fgfr3<tm1Dor>/Fgfr3<tm1Dor> PMID:8630492; Fgfr3<tm1Dor>/Fgfr3<tm1Dor> PMID:17117437
- Pou4f3 (POU domain, class 4, transcription factor 3): Pou4f3<tm1Xia>/Pou4f3<tm1Xia> PMID:12585968

Phenotype: abnormal pillar cell differentiation
abnormal differentiation of the supporting cells that form the inner and outer walls of the tunnel in the organ of Corti
Identifier: MP:0003152
Parent terms: is a abnormal pillar cell morphology; is a abnormal organ of Corti supporting cell differentiation
